Organism: Mus musculus
Source: Gene Ontology annotations
Aspect: biological process
Evidence codes: IBA biological aspect of ancestor; IDA direct assay; IEA electronic annotation; IGI genetic interaction; IMP mutant phenotype; ISO sequence orthology; ISS sequence or structural similarity

Genes annotated directly (36):
- Sema3f (sema domain, immunoglobulin domain (Ig), short basic domain, secreted, (semaphorin) 3F): acts upstream of or within, IMP (occurs in trunk mesenchyme derived from neural crest; results in movement of migratory trunk neural crest cell) PMID:16319111
- Shh (sonic hedgehog signaling molecule): acts upstream of or within, IMP (occurs in embryo; results in movement of migratory neural crest cell) PMID:15936751
- Lama5 (laminin, alpha 5): acts upstream of or within, IMP (occurs in embryo; results in movement of migratory cranial neural crest cell) PMID:16316641; IMP (occurs in embryo; results in movement of migratory trunk neural crest cell) PMID:16316641
- Efnb1 (ephrin B1): acts upstream of or within, IMP (occurs in head mesenchyme derived from neural crest) PMID:15037550
- Fgf15 (fibroblast growth factor 15): acts upstream of or within, IMP (occurs in outflow tract; results in movement of migratory neural crest cell) PMID:15789410
- Edn3 (endothelin 3): acts upstream of or within, IMP (occurs in colon; results in movement of migratory neural crest cell) PMID:9624616
- Smo (smoothened, frizzled class receptor): acts upstream of or within, IGI with Isl1 PMID:16687132
- Sox10 (SRY (sex determining region Y)-box 10): involved in, IMP PMID:15572147; IBA
- Ovol2 (ovo like zinc finger 2): acts upstream of or within, IMP (occurs in branchial arch; results in movement of migratory cranial neural crest cell) PMID:16423343
- Cfl1 (cofilin 1, non-muscle): acts upstream of or within, IMP (occurs in embryo; results in movement of migratory neural crest cell) PMID:15649475
- Zeb2 (zinc finger E-box binding homeobox 2): acts upstream of or within, IMP (results in movement of migratory cranial neural crest cell) PMID:12522767
- Gfap (glial fibrillary acidic protein): involved in, IEA
- Acvr1 (activin A receptor, type 1): acts upstream of or within, IMP (occurs in outflow tract) PMID:15226263
- Isl1 (ISL1 transcription factor, LIM/homeodomain): acts upstream of or within, IGI with Smo PMID:16687132
- Nrp1 (neuropilin 1): involved in, IBA
- Gbx2 (gastrulation brain homeobox 2): acts upstream of or within, IMP (occurs in 4th branchial arch mesenchyme derived from neural crest; results in movement of migratory neural crest cell) PMID:15996652; IMP (occurs in 4th branchial arch mesenchyme derived from neural crest; results in movement of migratory cranial neural crest cell) PMID:19700621; IMP (occurs in embryo) PMID:23144817
- Nrtn (neurturin): acts upstream of or within, ISO
- Sox8 (SRY (sex determining region Y)-box 8): involved in, IMP PMID:15572147
- Tbx1 (T-box 1): acts upstream of or within, IMP (occurs in 2nd branchial arch; results in movement of migratory cranial neural crest cell) PMID:15652707; IMP (occurs in rhombomere 4 roof plate; results in movement of migratory cranial neural crest cell) PMID:15652707; IMP (occurs in branchial arch; results in movement of migratory cranial neural crest cell) PMID:20501333
- Nrp2 (neuropilin 2): acts upstream of or within, IMP (occurs in trunk mesenchyme derived from neural crest; results in movement of migratory trunk neural crest cell) PMID:16319111
- Gdnf (glial cell line derived neurotrophic factor): acts upstream of or within, ISO | involved in, ISS
- Hif1a (hypoxia inducible factor 1, alpha subunit): acts upstream of or within, IMP (occurs in 2nd branchial arch) PMID:14659802; IMP (occurs in outflow tract) PMID:14659802; IMP (occurs in 3rd branchial arch) PMID:14659802
- Pax6 (paired box 6): involved in, ISO
- Ret (ret proto-oncogene): acts upstream of or within, IMP (occurs in esophagus; results in movement of migratory neural crest cell) PMID:15242795
- Htr2b (5-hydroxytryptamine (serotonin) receptor 2B): involved in, IMP PMID:9165122
- Kitl (kit ligand): acts upstream of or within, IDA (occurs in trunk mesenchyme derived from neural crest; results in movement of melanocyte) PMID:11401406
- Ednrb (endothelin receptor type B): acts upstream of or within, IMP (occurs in gut; results in movement of neuroblast (sensu Vertebrata)) PMID:10591209; IMP (results in movement of melanoblast) PMID:10591209
- Sema3d (sema domain, immunoglobulin domain (Ig), short basic domain, secreted, (semaphorin) 3D): involved in, IBA
- Coro1c (coronin, actin binding protein 1C): involved in, IBA; IEA; ISO
- Ankrd11 (ankyrin repeat domain 11): acts upstream of or within, IMP PMID:38951500
- Fn1 (fibronectin 1): involved in, IEA
- Erbb4 (erb-b2 receptor tyrosine kinase 4): involved in, IMP PMID:10655590
- Phactr4 (phosphatase and actin regulator 4): involved in, IMP PMID:22215812; IBA
- Pax3 (paired box 3): acts upstream of or within, IMP (occurs in embryo; results in movement of migratory neural crest cell) PMID:15384171
- Radil (Ras association and DIL domains): involved in, IBA
- Sema3c (sema domain, immunoglobulin domain (Ig), short basic domain, secreted, (semaphorin) 3C): acts upstream of or within, IMP (occurs in outflow tract; results in movement of migratory neural crest cell) PMID:11688556 | involved in, IBA

Further genes annotated to more specific terms (9):
- Phox2b (paired-like homeobox 2b)
- Twist1 (twist basic helix-loop-helix transcription factor 1)
- Ednra (endothelin receptor type A)
- Pitx2 (paired-like homeodomain transcription factor 2)
- Sema3a (sema domain, immunoglobulin domain (Ig), short basic domain, secreted, (semaphorin) 3A)
- Edn1 (endothelin 1)
- Cdc42 (cell division cycle 42)
- Folr1 (folate receptor alpha)
- Hand2

GO term: neural crest cell migration
The characteristic movement of cells from the dorsal ridge of the neural tube to a variety of locations in a vertebrate embryo.
Identifier: GO:0001755
Parent terms: is a mesenchymal cell migration; part of neural crest cell development
Child terms with annotated genes: neural crest cell migration involved in heart formation (1); cardiac neural crest cell migration involved in outflow tract morphogenesis (7); trunk neural crest cell migration (4); neural crest cell migration involved in autonomic nervous system development (7)
